asparagine-tRNA ligase activity (GO:0004816)
Homo sapiens, miEAA, GO Annotations indirect mature

microRNAs (77):
hsa-miR-301b-3p, hsa-miR-4678, hsa-miR-24-3p, hsa-miR-519d-3p, hsa-miR-20a-5p, hsa-miR-130a-3p, hsa-miR-188-5p, hsa-miR-1261, hsa-miR-6809-3p, hsa-miR-3662, hsa-miR-331-3p, hsa-let-7f-5p, hsa-miR-526b-3p, hsa-miR-890, hsa-miR-4318, hsa-miR-6791-3p, hsa-miR-4753-3p, hsa-miR-377-3p, hsa-miR-3713, hsa-miR-3135b, hsa-miR-5590-3p, hsa-miR-6829-3p, hsa-miR-130b-3p, hsa-miR-222-3p, hsa-miR-411-5p,
hsa-miR-4430, hsa-miR-301a-3p, hsa-miR-6716-3p, hsa-miR-155-5p, hsa-miR-3679-3p, hsa-miR-4693-5p, hsa-miR-4755-3p, hsa-miR-203a-3p, hsa-miR-106b-5p, hsa-miR-93-5p, hsa-miR-136-5p, hsa-miR-548ah-5p, hsa-miR-454-3p, hsa-miR-543, hsa-miR-504-3p, hsa-miR-3934-5p, hsa-miR-106a-3p, hsa-miR-6836-3p, hsa-miR-8057, hsa-miR-5579-5p, hsa-miR-5006-5p, hsa-miR-4639-5p, hsa-miR-5571-5p, hsa-miR-4724-3p, hsa-miR-6866-3p,
hsa-miR-3609, hsa-miR-122-5p, hsa-miR-4728-3p, hsa-miR-892a, hsa-miR-4295, hsa-miR-6778-3p, hsa-miR-6763-3p, hsa-miR-3666, hsa-miR-106a-5p, hsa-miR-5001-3p, hsa-miR-4796-3p, hsa-miR-142-5p, hsa-miR-3174, hsa-miR-4284, hsa-miR-764, hsa-miR-20b-5p, hsa-miR-16-5p, hsa-miR-26b-5p, hsa-miR-6784-5p, hsa-miR-584-5p, hsa-miR-323b-3p, hsa-miR-17-5p, hsa-miR-6873-5p, hsa-miR-125a-3p, hsa-miR-3652,
hsa-miR-4446-5p, hsa-let-7b-5p
